Gene-disease associations from all sources, text mining included, DisGeNET
Organism: Homo sapiens

Omodysplasia type 1: GPC6
Onchocercal depigmentation: VAMAS6
Onchocerciasis, Ocular: RNASE13, HNF4A, SOSTDC1, GPT2
Onchodermatitis: CCL11
Oncocytic Schneiderian papilloma: KRAS
Oncogenic hypophosphataemic osteomalacia: MEPE, FGF23, CLU, PHEX, SLC34A1
Oncovirus infection: EZH1, KMT2D, KMT2B
One Vessel Coronary Disease: ACE
Onset of psoriasis in childhood (1-10 years): FLG
Onychogryposis of fingernail: DVL1, DVL3, FZD2, WNT5A
Onychogryposis of toenails: KRT6A, PLEC
Onychomatricoma: CTSC, S100A1, S100B, STIM1
Onychotillomania: RAI1
Oocyte arrest at metaphase I: TUBB8
Oophoritis: AMHR2
Opacification of the corneal epithelium: ALDH3A2
Opalescent dentin: DSPP
Open comedone: MC1R, PCNA
Open operculum: FH, KIAA0586, CSPP1
Ophiasis: ACE
Opiate Withdrawal Syndrome: PPP1R1B
Opiate withdrawal symptoms: UGT2B7
Opioid Abuse and Addiction: GRM2
Opioid use disorder, severe: OPRK1, PDYN
Opisthorchiasis: CYP2A6
Opisthorchis felineus Infection: CYP2A6
Opisthorchis viverrini Infection: CYP2A6, FBN2, LGALS1, MTHFR
Opitz trigonocephaly syndrome: CD96, IFT140, FOXP1, MAGEL2
Opium Dependence: DRD2
Opium Use: OPRM1
Opium addiction: DRD2
Oppenheim's Disease: TPI1, XK
Opposable triphalangeal thumb: LMBR1
Oppositional Behavior: DRD4, GATA4, MAOA, SLC6A3
Opsismodysplasia: INPPL1
Opsoclonus: CLCN7, TNFSF11, TCIRG1, KIF1B, SNX10
Optic Atrophies, Hereditary: ND4, ND6, OPA1, OPA3
Optic Atrophy Spastic Paraplegia Syndrome: CACNB4
Optic Disc Edema: DPYSL5, GFAP, MOG, MTRR, SHMT1
Optic Disk Disorders: PAX6
